microRNA set: phosphoglycolate phosphatase activity (GO:0008967)
Species: Homo sapiens
Database: miEAA, GO Annotations indirect mature

microRNAs (38):
- hsa-miR-1228-3p
- hsa-miR-1281
- hsa-miR-1304-3p
- hsa-miR-1307-3p
- hsa-miR-1343-3p
- hsa-miR-1976
- hsa-miR-2276-3p
- hsa-miR-23a-5p
- hsa-miR-23b-5p
- hsa-miR-24-3p
- hsa-miR-342-3p
- hsa-miR-377-3p
- hsa-miR-383-3p
- hsa-miR-3929
- hsa-miR-4279
- hsa-miR-4284
- hsa-miR-4478
- hsa-miR-4485-5p
- hsa-miR-4638-5p
- hsa-miR-4722-3p
- hsa-miR-485-5p
- hsa-miR-5693
- hsa-miR-660-3p
- hsa-miR-6722-5p
- hsa-miR-6727-3p
- hsa-miR-6741-3p
- hsa-miR-6742-3p
- hsa-miR-6747-3p
- hsa-miR-6783-3p
- hsa-miR-6791-3p
- hsa-miR-6829-3p
- hsa-miR-6852-5p
- hsa-miR-6884-5p
- hsa-miR-6890-3p
- hsa-miR-7977
- hsa-miR-891a-3p
- hsa-miR-93-5p
- hsa-miR-939-3p
